Retinal ganglion cell, Nerve
Mus musculus, CellMarker 2.0

Cell Ontology: CL:0000740
Papers: Gbx4 Identifies Two Amacrine Cell Subtypes with Distinct Molecular, Morphological, and Physiological Properties. Cell reports 2020 (PMID 33207201)
Tissue: Nerve
Condition: normal

Marker genes (1):
- Rbpms (RNA binding protein gene with multiple splicing): experiment (PMID 33207201)
